Transcription factor: HOXC6 (homeobox C6)
Species: Homo sapiens
Database: ChEA3 tissue library, other lower GI
Content: genes co-expressed with the factor in samples of this tissue

Co-expressed genes (300):
HOXC8 SPEG ASB2 NKX2-3 AOC3 FOXF1 EHBP1L1 FHL1 TSPAN18 H1-10 RP11-434H6.2 KCNQ4 HES4 DPT KCNH2 CMIP BAHCC1 CDC42EP5 SMTN JPH2 ADAMTS14 EMILIN1 PLXNB3 SYNPO ZNRF2P1
CPXM2 PGM5 SORBS1 RP11-834C11.12 SRF FZD7 CNGA3 NEURL1B AC255361.1 COL16A1 MN1 NRARP HTRA3 MCAM IRF2BPL CNN1 MYH11 REG4 MAB21L2 TINAGL1 IGSF9B C11orf96 FBRSL1 ITGA7 SFRP2
TAGLN KDM6B AC234582.2 PIEZO1 SLC8A2 SKI LRP5 PCP4L1 CSRP1 FOXO6 MYL9 MAN2B1 GRIK5 TNRC18 NCS1 GPR17 CAVIN1 MMP23B CLEC2L PPP1R12B RBPMS2 RP11-958N24.1 C1QTNF3 RP11-761N21.2 MUC2
MIB2 LIMS2 RAPGEF1 RTL3 FNDC1 DAAM2 PLN ABR SCN4B PRIMA1 THRA HSPB1P1 NRP2 HDC TACR2 CDX2 COL13A1 NTN1 PLIN4 PDLIM3 TNS1 SVIL GIPC3 TMEM238 URAD
NACC2 NFIX RIN3 SMYD1 HMCN2 MSRB3 ALDH1B1 SLC9A3 SORCS2 PKD1P1 AQP1 TPM1 RNF112 ITPKB FOXF2 TMEM176A CPA3 ARHGEF10L ACTG2 ARHGEF18 DUSP8 GPR142 SLITRK3 GUCA1A CACNA1C
REPIN1 CTSG MYO18A KLF2 DMPK TCF21 CXCL12 TPM2 DAB2IP CAMK2N1 SFXN3 DPYSL3 SPNS2 SLC34A3 PSD COL6A2 DUSP26 PTGIS AMN IGDCC4 SSTR5 CPE ANKRD63 CSF1 RP11-80H5.5
CCN1 NGFR HSPB7 VEGFD MAFK EFHD2 RP11-478C6.1 NTSR1 SLC22A23 TTYH3 VASP NTM LDHAP4 FRZB ZNF219 TEAD3 COLEC12 NPAS4 MAS1L C7 TMEM176B FCGRT MNX1 PPP1R1A NYAP1
RGMA IL11RA GRK2 MMP23A NEURL1 GNAO1 RNF44 CEP170B CHMP4B HMX1 RAVER1 CEBPA SLC45A3 GNA11 IRAG1 ITM2C DNAJB5 PIK3C2B TBC1D1 LASP1 CYTH3 MLLT1 ANXA6 BHLHE40 ZNF865
AKAP17A GFRA3 FGFR4 MMP15 SLC29A1 GATA6 GEM FIBIN RXRA ARAP1 MAP7D1 EPPK1 SIRPA TPPP FOXP4 TPSAB1 MPP2 ELN STK11 LTBP3 JUND SHANK3 CLDN2 DUSP5 BOC
TSPAN7 GRB2 SEMA3B KCNMA1 PITX2 SETD1B DGKZ CIC ENTR1P2 ZFPM1 MTSS2 PPP1R12C EPHB2 AKAP1 ELF4 CSNK1G2 KLF13 ACKR3 TRAF3 TLE3 FEV HNRNPUL2-BSCL2 JCAD RALGDS ACSS1
MINK1 KLF4 METRNL PDLIM7 DHX38 EFNB1 MICAL3 MICALL1 IQCJ-SCHIP1 C2orf72 GNG8 TUBB2A ATOH1 SERPINA1 HSPB8 COL8A2 SLC6A18 SLC12A7 RSPO2 CMA1 ADGRB2 BRPF3 CCN2 DES LTBP4
TSNARE1 SIPA1L3 CERK SLCO2B1 PLEC RP11-438L7.3 COL9A3 SUSD6 PTPRF ABL1 WDR1 CRYBA2 INPP5A TPSB2 PNMA1 ITIH5 WNK2 JADE2 EFNA2 HOXC4 PI4KA NDST1 PLEKHG6 PKD1 DOT1L
